Set: neuron projection extension (GO:1990138)
Species: Danio rerio
Database: FishEnrichr library GO Biological Process GeneRIF Predicted zscore
Set type: genes predicted for the term from their co-expression with genes already linked to it

Genes (75):
inppl1a, lamb1a, csad, cers2b, cad, atp1a1a.5, notch3, igf2bp1, igfbp3, pard6gb, bmp3, slc5a12, vclb, kdm2aa, myh9a, wnt5b, slc4a2a, grhl1, canx, col18a1a, gli2b, sox9a, greb1, entpd5a, mmp15b,
ren, hbaa1, smarcc1a, ctnna1, frem1b, fzd7a, kat6a, slc12a3, ephb4b, cyp2aa9, wls, slc26a6l1, heatr1, hnf1ba, sptan1, ephb4a, zbtb16a, hoxb1a, atp1a1a.1, smpd2a, rasl11b, dag1, efemp2a, maoa, krt8,
usp9, lrp2a, ihhb, alcamb, snap25a, fgfr1a, fbn3, sulf1, wnt3a, robo1, gli2a, hspg2, vangl2, shhb, hmcn2, epha4a, extl3, ndr1, gli1, top2b, cyp26b1, wwtr1, rab11a, prpf8, grk3
